Transcription factor: MKX (mohawk homeobox)
Species: Homo sapiens
Database: ChEA3 tissue library, endocrine glands
Content: genes co-expressed with the factor in samples of this tissue

Co-expressed genes (300):
PPP4R3C, ODAD2, INHBA, HOXB9, PANX3, PATE3, CNBD1, NXF2B, RP11-25J3.2, PATE1, RP1-290F12.3, ACTBL2, FLYWCH1P1, APCDD1L, RGS21, GABRR1, VENTXP3, SYNJ2, TWF1, HTR2C, RTTN, NCKAP5, OR8B8, RP11-566K19.11, UGT1A9,
RP11-1E11.2, OR2J2, NF1P2, NXF2, COL12A1, RP11-275A14.1, OR8C1P, ANKRD20A7P, USP24P1, DRD3, OR2H4P, OR51I1, UGT1A8, RP11-566K19.8, MICAL2, OR51B4, PMPCAP1, NETO1, DNAJB3P, ARSI, KRT79, AC009133.23, THSD4, PHLDA1, GMNC,
RP11-278J20.2, ARB2BP, IGHV1OR15-6, RUNX2, EDIL3, UGT1A10, OR51B5, ITCH, CSAG2, UGT1A13P, SPATA31C2, SNX18P9, FAR2P1, NFYAP1, UGT1A3, MYOCD, ADAMTS6, OR10D3, E2F7, GTF2IP8, LA16C-60H5.7, MAGEB2, IL1B, GRPR, CTAG2,
UGT1A5, AC104389.31, RPS3AP24, OR2N1P, RP11-336F14.1, SLC4A7, DSPP, SNX18P5, CD274, MTCO1P7, UBA6, ZNF75BP, ADGRL4, ADAM20P3, OR2P1P, RP11-345K9.3, RNF175, RP11-460B17.1, FGF7P1, HMGA1, IL24, SPANXA1, SPANXA2, RXFP2, SMOC1,
GOT2P1, OR8X1P, OR8A1, OR51B3P, NOC2L, NAA11, TPBG, CNOT6LP1, RP1-21O18.3, WFDC13, OR8F1P, CDCP1, NF1P6, OR51B2, PRKG2, GTF2IP3, FOXR2, SLC5A4, SNX18P4, UNC5D, RP11-553L6.3, RP11-756P10.7, ADAMTS20, RP11-350E12.6, SPOCK1,
CDH13, AC005336.4, CABS1, RP11-456J20.1, PHF2P2, SNX18P10, AC134915.1, UGT1A2P, MAP1B, CXCL8, OSBPL8, CR848007.5, RP11-551G24.2, PADI1, MRPL45P1, RP11-415I12.2, CYP4F11, FTH1P15, OR51A10P, OR12D2, MMP13, COL7A1, CTSLP8, GPRIN1, RP11-1E11.1,
CNTNAP1, ANKRD20A8P, RP11-344E13.1, TRPC4, ADAMTS5, RASSF8, OR8D1, OR8B4, F3, AJAP1, LHFPL2, ZNF840P, PDE1C, RP11-156P1.2, SLC17A9, HTN3, TCP11X2, TOX2, OR51K1P, OR8A2P, WNT5A, ZBTB33, XAGE1A, OR51Q1, RP11-35D5.4,
HMGA1P1, AL109923.1, ZNF217, RP11-810K23.10, RP11-195B21.3, EMC1, PDCD1LG2, AL022344.2, POTEI, SH3TC2, RP11-59K5.1, RP11-100E13.3, RPL17P11, XAGE1B, RP11-32B5.2, POPDC3, BAGE2, CXCL6, TFPI2, OR4K7P, TMEM132A, DOK5, BNIP3P4, ABHD17C, AL589743.1,
GRAMD4P2, AC126365.1, SIRPG, MAPK6P3, RP11-85D18.1, RAI14, RP11-601H16.1, LVRN, ELL2, MTND4P27, MTND1P17, BMS1P10, MAD2L2, IPO7, PURB, PAPPA, RP11-496I2.5, DGKH, SLC6A15, SEC24A, ATP2B1, POLR3D, IL33, OR8B1P, PPP1R18,
RPL41P2, DOCK11P1, HAO1, SLC16A7, EIF1AXP2, CTD-2010I16.1, OR8G3, NRIP1, SPOCD1, ANGPTL2, DNAAF11P1, TNC, OR52D1, CLIC4, RP11-529H22.1, ARSJ, SLC25A15P4, COX6A1P2, AP000304.12, EGFR, RP11-526D8.7, TCP11X1, RP11-460N11.2, MRC2, BMS1P22,
QSOX1, POTEF, ANKRD20A1, CDA, CH17-260O16.1, RPL18AP3, RP11-56B16.2, TFAP2E, ATG3P1, TMED7-TICAM2, OR51J1, SOCS6, SIX4, FKBP10, WFDC10B, NBEAP1, SEC24D, MID1, IL1A, CTC-471F3.5, FGF2, GLIPR1, PTBP3, TRIO, TTI1,
EIF3FP1, GFPT2, ANKRD20A9P, CH17-39B16.2, TRIM37, KLHL17, CXADRP3, SPATA31E2P, OR8G7P, ZNF101P2, PLCG1, RARS1, GAPDHP33, KCNK1, TRAM2, PLEKHA7, DNHD1, MAGEA3, PTAR1, AP002414.1, FNDC3B, GLI3, RCC1, NCOA3, HNRNPA1P49
